GO term: JUN kinase binding
Species: Canis lupus familiaris
Database: Gene Ontology annotations
Description: Binding to JUN kinase, an enzyme that catalyzes the phosphorylation and activation of members of the JUN family.
Identifier: GO:0008432
Synonyms: JNK binding
Parent terms: is a protein kinase binding
Aspect: molecular function
Evidence codes: IBA biological aspect of ancestor; IEA electronic annotation

Genes annotated directly (2):
- MAPK8IP1 (mitogen-activated protein kinase 8 interacting protein 1): enables, IBA; IEA
- MAPK8IP2 (mitogen-activated protein kinase 8 interacting protein 2): enables, IBA; IEA

Genes annotated directly: enables, IEA (6):
DUSP10, DUSP16, MAD2L2, MAPK8IP3, RNF13, SPAG9
